# ESC/E(Z) complex

Organism: Sus scrofa
Source: Gene Ontology annotations
Aspect: cellular component
Evidence codes: IBA biological aspect of ancestor; IEA electronic annotation

A multimeric protein complex that can methylate lysine-27 and lysine-9 residues of histone H3. In Drosophila the core subunits of the complex include ESC, E(Z), CAF1 (NURF-55) and SU(Z)12. In mammals the core subunits of the complex include EED, EZH2, SUZ12 and RBBP4.

Genes annotated directly (7):
- DNMT3L (DNA methyltransferase 3 like): colocalizes with, IEA
- EPOP (elongin BC and polycomb repressive complex 2 associated protein): colocalizes with, IEA
- MTF2 (metal response element binding transcription factor 2): colocalizes with, IEA
- PHF19 (PHD finger protein 19): colocalizes with, IEA | part of, IEA
- RBBP4 (RB binding protein 4, chromatin remodeling factor): part of, IBA
- RBBP7 (RB binding protein 7, chromatin remodeling factor): part of, IBA; IEA
- SUZ12 (SUZ12 polycomb repressive complex 2 subunit): part of, IBA; IEA

Genes annotated directly: part of, IEA (7):
EZH1, JARID2, HDAC2, EED, EZH2, AEBP2, PHF1

Identifier: GO:0035098
Synonyms: Extra Sex Combs/Enhancer of Zeste complex; polycomb repressive complex 2; PRC2 complex
Parent terms: is a PcG protein complex; is a histone methyltransferase complex
